Term: Phelan-McDermid syndrome
Species: Homo sapiens
Database: DISEASES (Jensen lab), knowledge channel; confidence from 1 to 5
Description: A chromosomal deletion syndrome that has material basis in a deletion, translocation, ring chromosome formation or other structural change of the terminal end of chromosome 22 in the 22q13 region or a disease-causing mutation of the SHANK3 gene and that is characterized by neonatal hypotonia, absent to severely delayed speech, global developmental delay, and minor dysmorphic facial features. Most cases of 22q13.3 deletion syndrome are not inherited with 20% of cases (autosomal dominant) inherited from a parent. The deletion occurs most often as a random event during the formation of reproductive cells (eggs or sperm) or in early fetal development.
Identifier: DOID:0080354
Synonyms: 22q13.3 deletion syndrome; 22q13 deletion syndrome; chromosome 22q13.3 deletion syndrome; monosomy 22q13; monosomy 22q13 syndrome; PHMDS
Parent terms: is a chromosomal deletion syndrome

Genes annotated directly (2):
- SHANK3 (SH3 and multiple ankyrin repeat domains 3): confidence 5, MedlinePlus
- ABCB7 (ATP binding cassette subfamily B member 7): confidence 5, MedlinePlus
